# BREAST SIZE

Organism: Homo sapiens
Source: Enrichr library GWAS Catalog 2025
Set type: genes mapped to variants associated with a trait
Resource: https://www.ebi.ac.uk/gwas

Genes (71):
- ADO (2-aminoethanethiol dioxygenase)
- ALKAL2 (ALK and LTK ligand 2)
- AREG (amphiregulin)
- ATP2B4 (ATPase plasma membrane Ca2+ transporting 4)
- BTC (betacellulin)
- CADPS (calcium dependent secretion activator)
- CCDC117 (coiled-coil domain containing 117)
- CCDC170 (coiled-coil domain containing 170)
- CCDC91 (coiled-coil domain containing 91)
- CCND1 (cyclin D1)
- CHEK2 (checkpoint kinase 2)
- CLMN (calmin)
- COMTD1 (catechol-O-methyltransferase domain containing 1)
- COPA (coat protein complex I subunit alpha)
- DCAF8 (DDB1 and CUL4 associated factor 8)
- DCTN6 (dynactin subunit 6)
- DEFB112 (defensin beta 112)
- ELMO1 (engulfment and cell motility 1)
- EPB41L5 (erythrocyte membrane protein band 4.1 like 5)
- EPGN (epithelial mitogen)
- EREG (epiregulin)
- ESR1 (estrogen receptor 1)
- FAIM2 (Fas apoptotic inhibitory molecule 2)
- FTO (FTO alpha-ketoglutarate dependent dioxygenase)
- GAP43 (growth associated protein 43)
- GCKR (glucokinase regulator)
- GLI2 (GLI family zinc finger 2)
- GPC6 (glypican 6)
- HSCB (HscB mitochondrial iron-sulfur cluster cochaperone)
- INHBB (inhibin subunit beta B)
- KCNU1 (potassium calcium-activated channel subfamily U member 1)
- KIRREL3 (kirre like nephrin family adhesion molecule 3)
- LMOD1 (leiomodin 1)
- MARK1 (microtubule affinity regulating kinase 1)
- MRTFA (myocardin related transcription factor A)
- MTFP1 (mitochondrial fission process 1)
- MYEOV (myeloma overexpressed)
- NAGA (alpha-N-acetylgalactosaminidase)
- NEDD1 (NEDD1 gamma-tubulin ring complex targeting factor)
- NOL4 (nucleolar protein 4)
- NTN4 (netrin 4)
- PEX14 (peroxisomal biogenesis factor 14)
- PHETA2 (PH domain containing endocytic trafficking adaptor 2)
- PTHLH (parathyroid hormone like hormone)
- PTPRG (protein tyrosine phosphatase receptor type G)
- RAB3GAP2 (RAB3 GTPase activating non-catalytic protein subunit 2)
- RALB (RAS like proto-oncogene B)
- RBMS3 (RNA binding motif single stranded interacting protein 3)
- RBPMS (RNA binding protein, mRNA processing factor)
- SEC14L2 (SEC14 like lipid binding 2)
- SERPINA1 (serpin family A member 1)
- SERPINA6 (serpin family A member 6)
- SGSM3 (small G protein signaling modulator 3)
- SLC4A1AP (solute carrier family 4 member 1 adaptor protein)
- SPAG17 (sperm associated antigen 17)
- SUPT20H (SPT20 homolog, SAGA complex component)
- TBC1D22A (TBC1 domain family member 22A)
- TBX15 (T-box transcription factor 15)
- TDRD3 (tudor domain containing 3)
- TFAP2D (transcription factor AP-2 delta)
- TLR3 (toll like receptor 3)
- TMCC1 (transmembrane and coiled-coil domain family 1)
- TMEM18 (transmembrane protein 18)
- TNRC6B (trinucleotide repeat containing adaptor 6B)
- TTN (titin)
- USP44 (ubiquitin specific peptidase 44)
- VPS13C (vacuolar protein sorting 13 homolog C)
- WBP2NL (WBP2 N-terminal like)
- ZNF277 (zinc finger protein 277)
- ZNF365 (zinc finger protein 365)
- ZNF703 (zinc finger protein 703)
